Organism: Mus musculus (genes given as human orthologs)
Source: Harmonizome dataset MPO Gene-Phenotype Associations
Set type: phenotype
Association: gene-phenotype associations from phenotyping studies of knockout mice
Measurement: association by various assays depending on phenotype

Genes (320):
PIGR, SHARPIN, PRKDC, IL2RB, DIAPH1, BBC3, ID3, TP53BP1, ZNF175, ARID5A, ETS1, RNF8, CYLD, SCARF1, SYTL1, BMF, TPP2, HAX1, AKAP9, HNRNPLL, PDCD1LG2, TNFSF15, POLB, SGMS1, CD274,
GIMAP6, IL15, BCL2, STK17B, ZBTB7B, CD70, PRKCQ, PBX1, MIR155, WTAP, MAVS, NDST3, THBS1, SETDB1, CD74, MMP9, ST8SIA1, NFIL3, CDK6, ESR1, MAP4K5, IL7R, NCAPH2, FBXO7, PSMB10,
NPY1R, ACKR4, BCL6, MPG, MMP19, SPI1, NCR1, CIITA, SETD1A, MCL1, PSMB9, TNFAIP3, TBX21, RASGRP1, MTOR, ITGAL, SEMA4D, ZBTB1, ASXL1, EBI3, ELK4, RHOH, ITFG2, TMEM127, ABCB1,
CD84, COL10A1, SETMAR, IL15RA, CBFB, RGS3, NFKBIA, SH2D1A, FOXP2, VAV1, FOXN1, CDKN2A, NFATC2IP, CD5, SACK1G, CD4, PPM1D, KDELR1, PIK3CG, STAT5B, CD247, DGKZ, NEDD4, DEF6, LGALS9B,
ADCYAP1, CXCR2, GIMAP1-GIMAP5, CCR1, PNP, KMT5B, TAP2, TESPA1, LEP, TNFRSF21, E2F1, IRF1, ITGB2, SAP130, DCLRE1C, ENTPD7, ARL4D, P2RX5, LRFN2, MPZL2, LIG4, CLEC4G, RNASE10, PLA2G10, AP1G1,
DLL1, S1PR1, ITGB7, HCST, RBBP7, B2M, NUP98, BLNK, HLA-DQA1, BHLHE40, SPNS2, CCR2, SIRT2, RASSF2, USP42, CCL5, HELLS, PLA2G2D, GPR15, CCR6, TICAM1, LCP2, CRTAM, UNC13D, ZNF335,
ACSL3, TGFB1, LCK, CCR4, HLA-A, TCF7, RAG2, NBN, IER3, IL5RA, MSI2, HLA-DMA, CLEC10A, TCF12, CPAP, PIK3C2A, RHBDF2, UNC93B1, IL2, GCLC, PPP5C, HMGN5, JAK3, CORO1A, IFNG,
PTPN13, CARD11, CCL13, SERPINB9, CHD7, CD8B, IL17C, FAS, IL4R, CTSV, TAPBP, TNFSF12, ABCG1, SIGLEC1, DUSP4, BCL11B, FOXP3, CD3G, PTPN22, APOE, HLA-DQB1, IL2RG, ZC3H12D, BCLAF1, NLRP3,
TNF, IGHM, ZEB1, PITX3, IL21R, ANPEP, VTCN1, SPTA1, EPM2A, LAG3, TOM1L2, RPL22, ITPKB, PTPRC, LAT, PEDS1, CD3E, CD83, PRKCH, GPR83, LGALS3, NCOA3, RORC, BACH2, IL13RA1,
KIAA1549L, CADM1, TIMMDC1, PSMB11, NR1D2, SIT1, HIVEP2, IL9R, CYBC1, CHD2, CD40LG, IFNGR1, SHCBP1, MYSM1, PRMT3, RUNX1, NDFIP1, NOD2, CYTIP, IL13, RASA3, HLA-DOA, CD28, LAIR1, REG3G,
RRAS, CD8A, SYK, RAG1, IL6ST, GRAP, ITGAD, CHI3L1, NKX2-3, ICOS, STK4, CDK5RAP2, HP1BP3, DCK, RC3H1, HAVCR1, RFX5, TAP1, SP3, BCL11A, ADRM1, ID2, IL10, CD69, KAZN,
NFE2L2, PDCD1, CXCR4, CXCL10, TRIB2, ITGAM, GRAP2, DOCK8, LEPR, TOX, TXNIP, NLRC5, DOCK2, TNIP1, IL17A, PTPN2, SLC39A3, BATF, SIRT1, LBR, ATM, RUVBL2, SGPL1, STAT6, THEMIS,
NR3C1, CCR7, ACP2, IL17RA, IL21, ARHGEF6, MAP3K14, CD3D, PRSS50, WDTC1, PAX1, NFKB2, ITK, BTK, ZAP70, BCL2L11, NCKAP1L, CD48, CD19, GPER1

Gene set: abnormal alpha-beta t cell morphology
A structural anomal of T cells that express an alpha-beta T cell receptor. (Human Phenotype Ontology, HP_0030333)
Link: http://www.informatics.jax.org/searches/Phat.cgi?id=MP:0012762
